Organism: Homo sapiens
Source: Harmonizome dataset HMDB Metabolites of Enzymes
Set type: metabolite
Association: protein-metabolite associations by manual literature curation
Measurement: association by literature curation

Genes (13):
ACACA, ACACB, ALDH6A1, ELOVL1, ELOVL2, ELOVL3, ELOVL4, ELOVL5, ELOVL6, ELOVL7, FASN, MCAT, MLYCD

Set: Malonyl-CoA
The S-malonyl derivative of coenzyme A. (Chemical Entities of Biological Interest Ontology, CHEBI_15531)
Link: http://www.hmdb.ca/metabolites/HMDB01175
